# Vorinostat

Organism: Homo sapiens
Source: DSigDB
Evidence: PubChem bioassay activity

Targets (12):
- CFTR (CF transmembrane conductance regulator): AC50_uM 0.933 uM
- ESR1 (estrogen receptor 1): Potency 4.2163 uM; ER Potency (uM) 4.38128 uM; ER Potency (uM) 5.73149 uM; Potency 5.9557 uM
- GMNN (geminin DNA replication inhibitor): Potency 3.3498 uM; Potency 3.6626 uM; Potency 14.9631 uM
- HDAC3 (histone deacetylase 3)
- MDM2 (MDM2 proto-oncogene)
- MDM4 (MDM4 regulator of p53)
- MITF (melanocyte inducing transcription factor)
- NFE2L2 (NFE2 like bZIP transcription factor 2): Potency 2.3109 uM; Potency 4.4668 uM
- NR0B1 (nuclear receptor subfamily 0 group B member 1): IC50 0.74717 uM
- NR3C1 (nuclear receptor subfamily 3 group C member 1): Potency 0.8485 uM; Potency 0.9521 uM
- PAX8 (paired box 8): AC50_uM 4.58 uM
- TDP1 (tyrosyl-DNA phosphodiesterase 1): Potency 0.4217 uM; Potency 0.5957 uM
